Organism: Danio rerio
Source: FishEnrichr library GO Molecular Function 2018
Set type: genes annotated to a Gene Ontology molecular function

Genes (12):
- aars1 (alanyl-tRNA synthetase 1)
- aars2 (alanyl-tRNA synthetase 2, mitochondrial (putative))
- cd44a (CD44 molecule (IN blood group) a)
- cd44b (CD44 molecule (IN blood group) b)
- ddah2 (DDAH family member 2, ADMA-independent)
- gprc6a (G protein-coupled receptor, class C, group 6, member A)
- layna (layilin a)
- laynb (layilin b)
- lyve1a (lymphatic vessel endothelial hyaluronic receptor 1a)
- lyve1b (lymphatic vessel endothelial hyaluronic receptor 1b)
- ora1 (olfactory receptor class A related 1)
- pkhd1l1.1 (PKHD1 like 1, tandem duplicate 1)

Gene set: carboxylic acid binding (GO:0031406)
